# semitendinosus

Organism: Mus musculus
Source: Alliance of Genome Resources curated wild-type expression
Aspect: anatomical structure

Genes expressed here (1):
- Pitx2 (paired-like homeodomain transcription factor 2): (TS28, knock-in reporter) PMID:17166778

Identifier: EMAPA:35762
Parent terms: is a hamstring muscle
